# HCC1500 BREAST

Organism: Homo sapiens
Source: Enrichr library Cancer Cell Line Encyclopedia
Set type: genes highly expressed in a cancer cell line relative to other lines
Resource: https://portals.broadinstitute.org/ccle/home

Genes (230):
ABCA12, ABCC11, ABCC12, ADAM32, AFF3, AFP, AGR3, AGTR1, AIMP1, AKAP5, ALB, ALDH3B2, ANKRD26, ANKRD30A, ANKRD30B, AR, ARHGAP36, ARHGAP39, ASTN2, ATP6V1G1, BNIPL, BPIFA4P, BRDT, BRF2, BRINP2,
C5AR2, CACNA1D, CATSPERG, CCDC160, CCDC170, CCDC34, CCDC83, CCSER1, CDC14A, CDH18, CFAP92, CITED1, CLDN8, CLSTN2, CMYA5, COL14A1, COMMD10, COMMD3, COX18, CPAMD8, CRNKL1, CST9L, CTTNBP2, CYP4B1, CYP4Z1,
CYP4Z2P, DACH2, DCAF10, DCAF12L2, DCPH1, DEGS2, DNAI7, DNAJC1, DNAJC19, DNALI1, DRC11, DRC4, DSCAM-AS1, DYNLRB2, EDARADD, EED, EFHD1, ELAPOR1, ELP2, EMID1, ENHO, EPB41L4A, EPB41L4A-DT, ERICH3, ERLIN2,
ESR1, ETFBKMT, ETNK2, EXD1, FAAH, FBXO36, FGF10, FLJ38379, FLJ45983, FMO5, FOLH1, FPGT, FRS2, FSIP1, FSIP2, FYB2, FZD4, GABRB2, GABRG2, GARNL3, GFRA1, GHR, GLYATL1, GLYATL2, GP2,
GRB14, GRPR, HAO2, HDAC11, HID1, HPX, HS6ST3, IFT70A, IGFBP5, IGSF1, IL1R1, IL20, INPP5J, IRX5, KCND2, KIAA0319L, KIAA0825, KIF26B, KIFC2, KLF8, KLHDC1, LAMTOR1, LINS1, LOC100130992, LOC100190938,
LOC100289255, LOC100294362, LOC100506351, LOC100506409, LOC100507321, LOC100507584, LOC285878, LOC401052, LOC728024, LOC92659, LRP2, LRRC45, LRTOMT, M1AP, MAPT, MFN1, MGC34800, MGP, MIR9-2HG, MON2, MPPED2, MUCL1, MYRFL, NAF1, NAT1,
NCAM2, NKAIN1, NOD2, NOS1AP, NPY1R, NPY5R, NR3C2, PABPC5, PCDHB4, PGR, PIGN, PIK3R1, PIP, PLCD4, PLPBP, PNLIPRP2, PON1, PRDM6, PRLR, PTGER3, PVALB, RAB30, RALGPS1, RANBP3L, RELCH,
REPS2, RERG, RGS7, RMND1, SCN11A, SCN1A, SCUBE2, SEC14L2, SERPINA3, SERPINA5, SERPINA6, SH3BGR, SLAIN2, SLC24A3, SLC30A5, SLC35D4, SLC39A6, SLC4A8, SLC5A12, SLC9A7, SLITRK4, SNED1, SPDEF, SPMIP5, SPOPL,
STH, SUB1, SUSD3, SUSD4, SYCP2, TAL2, TESK2, TFF1, TFF3, THRSP, TRIL, TRIM3, TSN, TTC39A, TXLNB, UBA6, UBQLNL, UGT2B15, UGT2B17, VPS4B, WWP1, XK, ZBTB6, ZMAT4, ZNF396,
ZNF552, ZNF563, ZNF572, ZNF587, ZNF626
